GO term: CENP-A containing nucleosome
Species: Canis lupus familiaris
Database: Gene Ontology annotations
Description: A form of nucleosome located only at the centromere, in which the histone H3 is replaced by the variant form CENP-A (sometimes known as CenH3).
Identifier: GO:0043505
Synonyms: CenH3 containing nucleosome; CENP-S-T-W-X; CNP-T-W-S-X complex
Parent terms: is a nucleosome; part of CENP-A containing chromatin
Aspect: cellular component
Evidence codes: IBA biological aspect of ancestor; IEA electronic annotation

Genes annotated directly (2):
- CENPA (centromere protein A): part of, IBA; IEA
- A0A8I3PE27: part of, IBA
